Organism: Mus musculus
Source: Enrichr library Allen Brain Atlas
Set type: genes expressed above or below the brain average in a brain structure
Resource: http://www.brain-map.org/

Up-regulated or higher (389):
Grp, A1cf, Aacs, Aasdh, Abca8b, Adam10, Adcy6, Adgra1, Agbl4, Ak4, Akap13, Akirin1, Alox12b, Ankzf1, Apex1, Apln, Ar, Arfgap3, Arhgap12, Arhgap26, Arhgef26, Arl15, Arpc5, Arsa, Arx,
Ascc1, Ash1l, B3galt2, Bcdin3d, Bhlhe40, Bmal2, Bmp4, Brd7, Brd9, C12ORF57, C1ORF116, C6ORF141, C8ORF34, Ca12, Cacng8, Camk1g, Cblb, Cbr4, Ccnt1, Cd40, Cd6, Cd68, Cdca2, Cdh20, Cdrt4,
Cebpa, Cetn2, Chchd6, Chl1, Chrd, Chrna5, Chst8, Ckap2, Clcn2, Cldn23, Cldn9, Cnih2, Cnih3, Cnksr2, Cobll1, Col23a1, Colgalt1, Coq4, Cpsf4, Cpsf6, Cpt1c, Cr1l, Creb3l4, Crim1, Ctnnd2,
Ctsg, Cyb5r1, Cyp8b1, Dab1, Dab2ip, Dars1, Dcn, Ddx25, Ddx54, Dgkg, Dhrs1, Dimt1, Dio3, Dock4, Dr1, Drd5, Dscaml1, Dtwd1, Dusp4, Dyrk2, Dzip3, Echdc2, Edar, Eed, Efna1,
Efna3, Egln3, Eif4e3, Entpd1, Entrep2, Epha6, Epha7, Ern2, Esyt2, Extl1, Fam149b, Fancg, Fbf1, Fbln2, Fbxl18, Fbxl6, Fbxo41, Fem1a, Ferry3, Fezf2, Fibcd1, Flad1, FLJ22184, Fn1, Fosl2,
Foxg1, Foxn2, Fras1, Fsd1l, Ftsj3, Fyco1, Gabra2, Gabra5, Gata3, Gdf5, Gins3, Glis1, Glis3, Gmip, Gmppb, Gmpr2, Gng10, Gosr1, Gpc4, Gpd2, Gpkow, Gpn1, Gpr161, Gpr176, Gpr21,
Gpsm3, Grhl1, Grin2a, Grin2d, Gtf2h4, Hand1, Hcn1, Hebp1, Hic1, Hnrnpul2, Hsh2d, Hunk, Iqgap2, Irx6, Itga4, Jazf1, Elk1, Kctd6, Khdrbs3, Kif15, Kpna3, Kremen1, Ksr1, L3mbtl3, Lag3,
Lct, Ldb2, Lhfpl1, Lima1, Llgl2, Lman2l, Lpcat3, Lpl, Lrfn2, Lrtm1, Ltn1, Luzp2, Lxn, Lyar, Lysmd4, Lyst, Man1a, Mapk7, Matn2, Mc2r, Mdga2, Med12, Med24, Mmadhc, Mmd2,
Mmp16, Mphosph6, Mrpl55, Mtmr1, Myadm, Myo9b, Ncbp1, Ndst1, Ndst3, Ndst4, Neurod6, Nfix, Nfkbiz, Ngf, Nkain2, Nmd3, Notum, Nppc, Npr3, Nr3c1, Nr3c2, Nr4a3, Nrp1, Nudt14, Ocrl,
Opn1sw, Opn4, OR13C8, Osbpl6, Otub2, Pabpc5, Parm1, Parp14, Pcdh20, Pcgf6, Pcsk5, Pde11a, Pde1a, Pde9a, Pdk1, Pdlim1, Pfkfb4, Phf7, Phip, Pibf1, Pik3ap1, Pkp2, Plpbp, Plpp6, Ccn3,
Plxna2, Podnl1, Pole4, Ppp1r15b, Ppp4r3b, Prg2, Prpf38a, Prpf39, Psph, Ptcra, Ptges3l, Pth2r, Ptpdc1, Ptprg, Ptpru, Ptx3, Pxdn, Rab26, Rab8b, Rai14, Ramp1, Rasal1, Rbm14, Rbm22, Rchy1,
Rcvrn, Rgs14, Rgs3, Ripor2, Rnft2, Ros1, Rph3al, Rpl22, Rras, Rras2, Rspo2, Rspo3, Rxfp1, Rxrg, Samd7, Sec16a, Setd4, Sgsh, Sh3bp5, Sh3rf1, Shisa6, Siglecg, Sipa1l3, Siral2, Skic8,
Slc10a7, Slc39a1, Slc4a10, Slc4a7, Slc52a2, Slc8a1, Slc9a2, Slc9a4, Slit3, Snx25, Snx30, Snx5, Sorbs1, Spib, Spink8, Srp14, Srsf7, Ssbp2, Sstr4, St14, St6galnac3, Stx11, Sulf2, Taf1a, Tbc1d7,
Tceal5, Terf2ip, Tex10, Thbs3, Thbs4, Thpo, Thra, Tle1, Tle3, Tle4, Tmeff1, Tmem150c, Tmem167b, Tmem200a, Tmem247, Tmem74, Tnfaip8l3, Tnpo3, Tnrc6c, Topors, Traip, Trpc4, Trpm8, Trpv6, Tut7,
Twf2, Txndc15, Ubox5, Ubxn2b, Uhrf2, Uimc1, Uncx, Ust, Vkorc1l1, Vps26a, Washc3, Wdr13, Wrap53, Xab2, Xkr7, Xpot, Yipf3, Yme1l1, Ywhab, Zbtb16, Zbtb33, Zc3h14, Zdhhc23, Zdhhc6, Zfp260,
Zfp277, Zfp281, Zfp512, Zfp593, Zfp706, Zfp90, Zhx1, Zhx3, ZNF226, ZNF236, ZNF280B, ZNF648, Zranb3, Zxdc

Down-regulated or lower (377):
A2m, Aanat, Abca7, Abcc12, Abhd4, Actr5, Acyp2, Adamts10, Adamts5, Adora3, Agtrap, Akap12, Akna, Aldh1l1, Ampd2, Amy2b, Ankfn1, Ankrd34c, Ano10, Ano6, Antkmt, Anxa1, Anxa2, Anxa5, Apln,
Arhgap36, Arhgef15, Arhgef40, Armcx6, Arrdc5, Art3, Atoh1, Atp11c, Atp1b3, Atpsckmt, Avil, Bcl2, Bean1, Blvra, Bpnt2, Btbd16, C15ORF26, C16ORF54, C1ORF192, C1ql4, C20ORF141, C4ORF36, C5ORF46, C6ORF118, C9ORF116,
C9ORF85, Ca14, Cacna2d2, Cacng4, Cacng5, Calb2, Calcr, Camk2d, Casq2, Cast, Cavin4, Ccdc78, Cdh23, Cdh7, Cdhr2, Cdr2, Cebpg, Cfh, Chd7, Cited1, Clcn5, Clec14a, Col11a1, Col15a1, Col24a1,
Col4a5, Cpsf2, Cpt1a, Cpxm1, Cryba2, Csdc2, Cst8, Ctnnal1, Cyp27a1, Cyth4, Dck, Ddc, Ddr1, Ddt, Derl3, Dhrs13, Dnmt3a, Dnmt3b, Dock11, Dok7, Dpy19l4, Drd2, Dscam, Ece2, Edil3,
Efhc2, Ehd2, Endog, Enpp4, Entpd2, Epas1, Epha8, Ephb1, Erich6b, Esrrg, F11, Fads6, FAM127A, Fam149a, Fam163a, Fam3b, Fbxl13, Fbxo3, Fermt3, Fgf23, Fhdc1, Fhod3, Foxj1, Frs3, G6pdx,
Gabrg1, Gabrq, Galnt12, Galntl5, Gbx2, Gimap1-gimap5, Gjd4, Gk2, Gkap1, Glb1l, Gli1, Glp1r, Glra1, Gnai3, Gnb3, Gpr139, Gpr153, Gpx1, Gria4, Grid2ip, Gstcd, Gsx1, Gtf2ird1, Hapln2, Haus4,
Hbp1, Hcn2, Hcn3, Hcrtr1, Hectd3, Helq, Hfm1, Hhatl, Hjurp, Hjv, Hsf4, Hspa13, Idh2, Immp2l, Inpp4b, Insrr, Iqcf1, Isl1, Isyna1, Itga3, Itgad, Itgax, Itgb1, Itih3, Itpkb,
Jak3, Jund, Kcnh2, Kcnj10, Kcnj14, Kctd9, Klhdc8b, Klhl25, Klk6, Kyat1, Lingo4, Lipa, Lrch1, Lrig1, Lrp2bp, Lrrc10, Lrtm2, Ltbp3, Ltc4s, Mab21l1, Ebf3, Marchf8, Mavs, Mbip, Meox2,
Mesd, Metrn, Micall2, Minar1, Mmel1, Mmp15, Mob3b, Mpzl3, Mrap2, Mrgprg, Mrpl19, Msto1, Musk, Mxra8, Myo10, Myom2, Nanos3, Nfatc1, Nfkb2, Nod1, Nodal, Myc, Nova1, Nrg2, Nrg4,
Oas1b, Odad1, Opn3, Or10v1, Or52b4, Or52h1, OR7A17, Otop3, Otp, P2rx6, P2ry14, Padi2, Pank2, Pappa, Pappa2, Pbx3, Pcdha7, Pcolce2, Pcsk6, Pcyt1a, Pdgfrl, Pdp2, Penk, Pgpep1l, Phactr4,
Pip5kl1, Pkd1l1, Pknox1, Pla2g6, Plaat1, Plb1, Plbd2, Plcb4, Plcd4, Plce1, Pld5, Plekhg2, Plin3, Plk3, Plod1, Pnma5, Poc1b, Postn, Ppp4r1, Ppy, Prdx4, Prpsap2, Pxk, Rasa4, Rasgrp3,
Rec8, Ret, Rinl, Rnd1, Rrad, S100a6, S100b, Sack1e, Samd4, Samhd1, Sat1, Scg2, Scgb3a1, Scn10a, Scn4b, Sdc2, Sdsl, Selenop, SERPINB1, Spp1, Sh2b2, Sigirr, SIGLEC8, Sit1, Slc18a2,
Slc1a7, Slc25a25, Slc28a3, Slc4a2, Slc4a9, Slc6a11, Slc7a10, Slc8a3, SLCO1B3, Snx8, Sox13, Sparc, Spast, Spata20, Spats1, Srebf1, Srsf11, Steap2, Stk36, STRA13, Styxl2, Sufu, Sv2c, Tacr1, Tacr3,
Taf4b, Tafa4, Taok2, Tapbp, Tas1r3, Tbc1d4, Tceal7, Tcf21, Tchp, Tfpi, Tigd4, Timp1, Tirap, Tjp3, Tlr2, Tmc7, Tmem145, Tmem209, Tmem39a, Tmem41b, Tmem45a, Tmtc4, Tnip3, Tnrc6a, Tpcn2,
Tpo, Trim21, Tspan17, Tspan4, TSSK1B, Ttk, Ttc39a, Ttf2, Tubb1, Ubxn10, Uts2, Vasp, Vat1, Vat1l, Vav1, Vsig10l, Vwa5b2, Wbp2nl, Wdfy4, Zdhhc22, Zfhx3, Zfhx4, Zfp276, Zfp521, Zfp618,
ZNF205, ZNF804B

Set: Subiculum
